Organism: Homo sapiens
Source: Harmonizome dataset Pathway Commons Protein-Protein Interactions
Set type: interacting protein
Association: protein-protein associations from low-throughput or high-throughput protein-protein interaction data
Measurement: association by data aggregation

Genes (71):
- HNRNPAB (heterogeneous nuclear ribonucleoprotein A/B)
- METTL17 (methyltransferase like 17)
- RPS3 (ribosomal protein S3)
- SUB1 (SUB1 regulator of transcription)
- EPB41 (erythrocyte membrane protein band 4.1)
- PRKDC (protein kinase, DNA-activated, catalytic subunit)
- RPL23A (ribosomal protein L23a)
- RPS4X (ribosomal protein S4 X-linked)
- RPS14 (ribosomal protein S14)
- LLGL2 (LLGL scribble cell polarity complex component 2)
- POLDIP3 (DNA polymerase delta interacting protein 3)
- CNBP (CCHC-type zinc finger nucleic acid binding protein)
- RPL23 (ribosomal protein L23)
- SRP14 (signal recognition particle 14)
- RBM4 (RNA binding motif protein 4)
- PARP1 (poly(ADP-ribose) polymerase 1)
- RPS13 (ribosomal protein S13)
- NUCLEOLIN (nucleolin multifunctional protein)
- MRPS23 (mitochondrial ribosomal protein S23)
- GDF15 (growth differentiation factor 15)
- MSH3 (mutS homolog 3)
- RPS7 (ribosomal protein S7)
- RPL31 (ribosomal protein L31)
- XRCC5 (X-ray repair cross complementing 5)
- RPS3A (ribosomal protein S3A)
- MPG (N-methylpurine DNA glycosylase)
- RBM14 (RNA binding motif protein 14)
- TFAM (transcription factor A, mitochondrial)
- DDX28 (DEAD-box helicase 28)
- HNRNPU (heterogeneous nuclear ribonucleoprotein U)
- ALYREF (Aly/REF export factor)
- SSBP1 (single stranded DNA binding protein 1)
- CCDC59 (coiled-coil domain containing 59)
- HNRNPD (heterogeneous nuclear ribonucleoprotein D)
- MGME1 (mitochondrial genome maintenance exonuclease 1)
- FBL (fibrillarin rRNA 2'-O-methyltransferase)
- CDH1 (cadherin 1)
- XRCC6 (X-ray repair cross complementing 6)
- RPS24 (ribosomal protein S24)
- RPS8 (ribosomal protein S8)
- RPA2 (replication protein A2)
- CIRBP (cold inducible RNA binding protein)
- XRCC1 (X-ray repair cross complementing 1)
- RPL17 (ribosomal protein L17)
- RPS23 (ribosomal protein S23)
- RPS9 (ribosomal protein S9)
- RPUSD3 (RNA pseudouridine synthase D3)
- RPA3 (replication protein A3)
- RPS6 (ribosomal protein S6)
- FUS (FUS DNA/RNA binding protein)
- RPA1 (replication protein A1)
- NOL7 (nucleolar protein 7)
- RPS10 (ribosomal protein S10)
- RPL35 (ribosomal protein L35)
- RPS15A (ribosomal protein S15a)
- LAMA5 (laminin subunit alpha 5)
- H1-10 (H1.10 linker histone)
- SRP9 (signal recognition particle 9)
- MSH2 (mutS homolog 2)
- RPL27A (ribosomal protein L27a)
- H1-5 (H1.5 linker histone, cluster member)
- PRNP (prion protein (Kanno blood group))
- RPS26 (ribosomal protein S26)
- LIG3 (DNA ligase 3)
- TOP3A (DNA topoisomerase III alpha)
- COA5 (cytochrome c oxidase assembly factor 5)
- RPS11 (ribosomal protein S11)
- RPL24 (ribosomal protein L24)
- RPL38 (ribosomal protein L38)
- RPL22 (ribosomal protein L22)
- LYZ (lysozyme)

Gene list: PTRH1
peptidyl-tRNA hydrolase 1 homolog (S. cerevisiae).  (NCBI Entrez Gene Database, 138428)
Link: http://www.ncbi.nlm.nih.gov/gene/138428
